Organism: Caenorhabditis elegans
Source: Alliance of Genome Resources disease annotations
Evidence codes: IEA electronic annotation

Associated genes (1):
- mks-1: implicated via orthology, IEA based on MKS1 (Hsa)

Disease: Meckel syndrome 1
A Meckel syndrome that has material basis in an autosomal recessive mutation of the MKS1 gene on chromosome 17q22.
Identifier: DOID:0070115
Synonyms: dysencephalia splachnocystica; dysencephalia splanchnocystica; Gruber syndrome; Meckel-Gruber syndrome, type 1; Meckel syndrome type 1; Meckel syndrome type1
Parent terms: is a Meckel syndrome; is a polycystic kidney disease; is a Encephalocele; is a Ciliary Motility Disorders
